Organism: Drosophila melanogaster
Source: FlyBase gene groups

Members (8):
- CG1136 (uncharacterized protein)
- Edg91 (Ecdysone-dependent gene 91)
- CG32564 (uncharacterized protein)
- CG15754 (uncharacterized protein)
- CG2150 (uncharacterized protein)
- CG8927 (uncharacterized protein)
- dsx-c73A (doublesex cognate 73A)
- frm (farmer)

Gene group: Unclassified cuticle proteins (CP-U)
Identifier: FBgg0001182
Parent terms: subgroup of Cuticle protein families (CP)
